Organism: Saccharomyces cerevisiae S288C
Source: Gene Ontology annotations
Aspect: biological process
Evidence codes: IGI genetic interaction

Genes annotated directly (2):
- PCL7 (Pcl7p): involved in, IGI with PCL6 PMID:11602261; IGI with SNF1 PMID:11602261; IGI with PCL10 PMID:11602261; IGI with PCL8 PMID:11602261
- PCL6 (Pcl6p): involved in, IGI with PCL7 PMID:11602261; IGI with SNF1 PMID:11602261; IGI with PCL10 PMID:11602261; IGI with PCL8 PMID:11602261

Further genes annotated to more specific terms (2):
IGD1, CDC28

GO term: regulation of glycogen catabolic process
Any process that modulates the frequency, rate or extent of the chemical reactions and pathways resulting in the breakdown of glycogen.
Identifier: GO:0005981
Synonyms: regulation of glycogen breakdown; regulation of glycogen catabolism; regulation of glycogen degradation; regulation of glycogenolysis
Parent terms: is a regulation of carbohydrate catabolic process; is a regulation of glycogen metabolic process
Regulates: regulates glycogen catabolic process
Child terms with annotated genes: negative regulation of glycogen catabolic process (1); positive regulation of glycogen catabolic process (1)
